Organism: Xenopus laevis
Source: Alliance of Genome Resources disease annotations
Further genes annotated only to more specific terms: 364
Evidence codes: IEA electronic annotation

Associated genes (7):
- l1cam.S (L1 cell adhesion molecule S homeolog): marker via orthology, IEA based on L1CAM (Hsa)
- aurka.L (aurora kinase A L homeolog): implicated via orthology, IEA based on AURKA (Hsa)
- ebag9.S (estrogen receptor binding site associated, antigen, 9 S homeolog): marker via orthology, IEA based on EBAG9 (Hsa)
- ebag9.L (estrogen receptor binding site associated, antigen, 9 L homeolog): marker via orthology, IEA based on EBAG9 (Hsa)
- letmd1.S (LETM1 domain containing 1 S homeolog): marker via orthology, IEA based on LETMD1 (Hsa)
- letmd1.L (LETM1 domain containing 1 L homeolog): marker via orthology, IEA based on LETMD1 (Hsa)
- aurka.S (aurora kinase A S homeolog): implicated via orthology, IEA based on AURKA (Hsa)

Disease: uterine cancer
A female reproductive organ cancer that is located in the uterus.
Identifier: DOID:363
Synonyms: CA - cancer of uterus; cancer of the uterus; cancer of uterus; malignant neoplasm of body of uterus; malignant neoplasm of uterus; malignant uterine tumor
Parent terms: is a female reproductive organ cancer; is a Uterine Neoplasms
Child terms with annotated genes: endometrial cancer (231); placenta cancer (13); cervical cancer (123); uterine carcinoma (66); uterine corpus cancer (5)
